Organism: Mus musculus
Source: Enrichr library MGI Mammalian Phenotype Level 4 2024
Set type: genes associated with a phenotype
Resource: http://www.informatics.jax.org/

Genes (91):
- Gpr183 (G protein-coupled receptor 183)
- Chuk (conserved helix-loop-helix ubiquitous kinase)
- Cd22 (CD22 antigen)
- Tnfrsf13c (tumor necrosis factor receptor superfamily, member 13c)
- Dock10 (dedicator of cytokinesis 10)
- Bad (BCL2-associated agonist of cell death)
- Jchain (immunoglobulin joining chain)
- Plcg2 (phospholipase C, gamma 2)
- Prps2 (phosphoribosyl pyrophosphate synthetase 2)
- Btk (Bruton agammaglobulinemia tyrosine kinase)
- Bach2 (BTB and CNC homology, basic leucine zipper transcription factor 2)
- Bcl2 (B cell leukemia/lymphoma 2)
- Ifng (interferon gamma)
- Ciita (class II transactivator)
- Sh3bp2 (SH3-domain binding protein 2)
- Itga4 (integrin alpha 4)
- Madcam1 (mucosal vascular addressin cell adhesion molecule 1)
- Irf4 (interferon regulatory factor 4)
- Nfatc2 (nuclear factor of activated T cells, cytoplasmic, calcineurin dependent 2)
- Rras2 (RAS oncogene related 2)
- Fgl2 (fibrinogen-like protein 2)
- Tlr7 (toll-like receptor 7)
- Tnfaip8l2 (tumor necrosis factor, alpha-induced protein 8-like 2)
- Lyn (Lyn proto-oncogene, Src family tyrosine kinase)
- Pparg (peroxisome proliferator activated receptor gamma)
- Foxp3 (forkhead box P3)
- Cd19 (CD19 antigen)
- Bst1 (bone marrow stromal cell antigen 1)
- Cyld (CYLD lysine 63 deubiquitinase)
- Havcr1 (hepatitis A virus cellular receptor 1)
- Ptpn22 (protein tyrosine phosphatase, non-receptor type 22 (lymphoid))
- Rag2 (recombination activating gene 2)
- Mtss1 (MTSS I-BAR domain containing 1)
- Tlr9 (toll-like receptor 9)
- Cxcl13 (C-X-C motif chemokine ligand 13)
- CMAHP
- Sac3d1 (SAC3 domain containing 1)
- Tlr3 (toll-like receptor 3)
- Cxcr4 (C-X-C motif chemokine receptor 4)
- Ighm (immunoglobulin heavy constant mu)
- Stk4 (serine/threonine kinase 4)
- Hcls1 (hematopoietic cell specific Lyn substrate 1)
- Timd4 (T cell immunoglobulin and mucin domain containing 4)
- Mxd1 (MAX dimerization protein 1)
- Cr2 (complement receptor 2)
- Mtor (mechanistic target of rapamycin kinase)
- Scarf1 (scavenger receptor class F, member 1)
- Ms4a1 (membrane-spanning 4-domains, subfamily A, member 1)
- Sppl2a (signal peptide peptidase like 2A)
- Polq (polymerase (DNA directed), theta)
- Cd79a (CD79A antigen (immunoglobulin-associated alpha))
- Ltbr (lymphotoxin B receptor)
- Elf1 (E74 like ETS transcription factor 1)
- Spns2 (SPNS lysolipid transporter 2, sphingosine-1-phosphate)
- Rhbdf2 (rhomboid 5 homolog 2)
- Syk (spleen tyrosine kinase)
- Foxp1 (forkhead box P1)
- Mir148a (microRNA 148a)
- Nfatc1 (nuclear factor of activated T cells, cytoplasmic, calcineurin dependent 1)
- Pik3cd (phosphatidylinositol-4,5-bisphosphate 3-kinase catalytic subunit delta)
- Cd53 (CD53 antigen)
- HLA-DQB1
- Bcl6 (B cell leukemia/lymphoma 6)
- Marchf1 (membrane associated ring-CH-type finger 1)
- Mir155 (microRNA 155)
- Map3k14 (mitogen-activated protein kinase kinase kinase 14)
- Tbc1d10c (TBC1 domain family, member 10c)
- Tnfsf13b (tumor necrosis factor (ligand) superfamily, member 13b)
- Ikbkb (inhibitor of kappaB kinase beta)
- Ctss (cathepsin S)
- Copg1 (coatomer protein complex, subunit gamma 1)
- Il2ra (interleukin 2 receptor, alpha chain)
- Grk6 (G protein-coupled receptor kinase 6)
- Nfkb1 (nuclear factor of kappa light polypeptide gene enhancer in B cells 1, p105)
- Cd79b (CD79B antigen)
- S1pr1 (sphingosine-1-phosphate receptor 1)
- Polh (polymerase (DNA directed), eta (RAD 30 related))
- Prkdc (protein kinase, DNA activated, catalytic polypeptide)
- Ticam1 (TIR domain containing adaptor molecule 1)
- Pik3r1 (phosphoinositide-3-kinase regulatory subunit 1)
- Bcl2l11 (BCL2 like 11)
- Lbr (lamin B receptor)
- Was (Wiskott-Aldrich syndrome)
- Sash3 (SAM and SH3 domain containing 3)
- Bcl3 (B cell leukemia/lymphoma 3)
- Ip6k2 (inositol hexaphosphate kinase 2)
- Ccr6 (C-C motif chemokine receptor 6)
- Il6st (interleukin 6 signal transducer)
- Stat6 (signal transducer and activator of transcription 6)
- Pax5 (paired box 5)
- S1pr3 (sphingosine-1-phosphate receptor 3)

Set: Abnormal B Cell Physiology MP:0002459
